GO term: polyamine transmembrane transporter activity
Species: Rattus norvegicus
Database: Gene Ontology annotations
Description: Enables the transfer of polyamines, organic compounds containing two or more amino groups, from one side of a membrane to the other.
Identifier: GO:0015203
Parent terms: is a transmembrane transporter activity
Child terms with annotated genes: spermine transmembrane transporter activity (1); polyamine:proton antiporter activity (1); ABC-type polyamine transporter activity (2); putrescine transmembrane transporter activity (5); spermidine transmembrane transporter activity (6)
Aspect: molecular function
Evidence codes: IBA biological aspect of ancestor; IEA electronic annotation; ISO sequence orthology

Genes annotated directly (4):
- Atp13a2 (ATPase cation transporting 13A2): enables, IBA; IEA; ISO
- Atp13a4 (ATPase 13A4): enables, IBA
- Atp13a5 (ATPase 13A5): enables, IBA
- Slc45a4 (solute carrier family 45, member 4): enables, IEA; ISO

Further genes annotated to more specific terms (8):
Atp13a3, Pou2f2, Slc18b1, Slc22a1, Slc22a16, Slc22a2, Slc22a3, Slc47a1
